Organism: Sus scrofa
Source: Gene Ontology annotations
Aspect: biological process
Evidence codes: IBA biological aspect of ancestor; IEA electronic annotation

Genes annotated directly (5):
- ANGPTL3 (angiopoietin like 3): involved in, IEA
- APOA1 (apolipoprotein A1): involved in, IBA
- APOA4 (apolipoprotein A4): involved in, IBA
- APOA5 (apolipoprotein A5): involved in, IBA; IEA
- APOE (apolipoprotein E): involved in, IBA

Further genes annotated to more specific terms (23):
ANGPTL4, ANGPTL8, APOC3, APOC4, FBN1, FITM2, FUNDC2, GPIHBP1, HNF4A, IL18, LDAH, LIPC, LPL, MED13, MTLN, NR1H3, NR1H4, OSBPL11, OSBPL8, PLA2G12B, PNPLA2, PNPLA8, SCARB1

GO term: acylglycerol homeostasis
Any process involved in the maintenance of an internal steady state of acylglycerol within an organism or cell.
Identifier: GO:0055090
Synonyms: glyceride homeostasis
Parent terms: is a lipid homeostasis
Child terms with annotated genes: triglyceride homeostasis (26)
